microRNA: rno-miR-3556a
Species: Rattus norvegicus
Database: miRDB v6.0
Method: targets predicted by MirTarget, scored from 50 to 100; a score above 80 is most likely real

Predicted targets, score 80 to 90 (50):
- Cmpk1 (cytidine/uridine monophosphate kinase 1)
- Gltp (glycolipid transfer protein)
- Uba6 (ubiquitin-like modifier activating enzyme 6)
- Mpped2 (metallophosphoesterase domain containing 2)
- Ermn (ermin)
- Appl2 (adaptor protein, phosphotyrosine interacting with PH domain and leucine zipper 2)
- Aldh3a2 (aldehyde dehydrogenase 3 family, member A2)
- Gdi2 (GDP dissociation inhibitor 2)
- Tmed7 (transmembrane p24 trafficking protein 7)
- Katnbl1 (katanin regulatory subunit B1 like 1)
- Kif2a (kinesin family member 2A)
- Man2a1 (mannosidase, alpha, class 2A, member 1)
- Ehbp1 (EH domain binding protein 1)
- Slc16a1 (solute carrier family 16 member 1)
- Dnajc19 (DnaJ heat shock protein family (Hsp40) member C19)
- Cltrn (collectrin, amino acid transport regulator)
- Fam135a (family with sequence similarity 135, member A)
- Nfxl1 (nuclear transcription factor, X-box binding-like 1)
- Fam120a (family with sequence similarity 120 member A)
- Cdk12 (cyclin-dependent kinase 12)
- Slc23a2 (solute carrier family 23 member 2)
- Eya4 (EYA transcriptional coactivator and phosphatase 4)
- Agmo (alkylglycerol monooxygenase)
- Hexb (hexosaminidase subunit beta)
- Fem1c (fem-1 homolog C)
- Gas2 (growth arrest-specific 2)
- Mpv17 (mitochondrial inner membrane protein MPV17)
- Lgals12 (galectin 12)
- Luc7l2 (LUC7 pre-mRNA splicing factor like 2)
- Mrps2 (mitochondrial ribosomal protein S2)
- Hnrnpr (heterogeneous nuclear ribonucleoprotein R)
- Plekhf2 (pleckstrin homology and FYVE domain containing 2)
- Nexmif (neurite extension and migration factor)
- Uxs1 (UDP-glucuronate decarboxylase 1)
- Rpap3 (RNA polymerase II associated protein 3)
- Lrch1 (leucine rich repeats and calponin homology domain containing 1)
- Slc50a1 (solute carrier family 50 member 1)
- Bcor (BCL6 co-repressor)
- Prkca (protein kinase C, alpha)
- Creg1 (cellular repressor of E1A-stimulated genes 1)
- Gem (GTP binding protein overexpressed in skeletal muscle)
- Tnrc6b (trinucleotide repeat containing adaptor 6B)
- Adgrg2 (adhesion G protein-coupled receptor G2)
- Eif2ak3 (eukaryotic translation initiation factor 2 alpha kinase 3)
- Nfkb2 (nuclear factor kappa B subunit 2)
- Vom2r40 (vomeronasal 2 receptor, 40)
- Sacm1l (SAC1 like phosphatidylinositide phosphatase)
- Dlx1 (distal-less homeobox 1)
- Ttpa (alpha tocopherol transfer protein)
- Alg5 (ALG5, dolichyl-phosphate beta-glucosyltransferase)

Predicted targets, score 90 to 100 (22):
Tmem59, Rbms1, Rab11a, Setd5, Sec22a, Calu, Amz2, Tpp2, Coa5, Csnk1g3, Upp2, Mboat1, Ppp1r15b, Mrpl55, Ufm1, Atp2b2, Etfa, Casq2, Chfr, Ehmt1, Sptlc2, Cacnb4

Transcript models since retired from RefSeq, score 80 or more (2):
NM_001106516 NM_001108159
